Organism: Mus musculus
Source: Mouse Genome Informatics, Mammalian Phenotype annotations of single-gene genotypes

Genes whose perturbation gives this phenotype (5):
- Bhlha15 (basic helix-loop-helix family, member a15): Bhlha15<tm1Skz>/Bhlha15<tm1Skz> PMID:11696558
- Eif2ak3 (eukaryotic translation initiation factor 2 alpha kinase 3): Eif2ak3<tm1Dron>/Eif2ak3<tm1Dron> PMID:11430819; Eif2ak3<tm1Drc>/Eif2ak3<tm1Drc> PMID:11997520
- Pdx1 (pancreatic and duodenal homeobox 1): Pdx1<tm2Cvw>/Pdx1<tm3Cvw> PMID:16418487
- Serpini2 (serine (or cysteine) peptidase inhibitor, clade I, member 2): Serpini2<pq>/Serpini2<pq> PMID:16184191
- Ubr1 (ubiquitin protein ligase E3 component n-recognin 1): Ubr1<tm1Avar>/Ubr1<tm1Avar> PMID:16311597

Phenotype: exocrine pancreatic insufficiency
inadequate synthesis and/or secretion of digestive enzymes by the exocrine portion of the pancreas, usually due to loss of acinar tissue from idiopathic atrophy or acute or chronic inflammation, causing maldigestion and malabsorption of nutrients
Identifier: MP:0003335
Parent terms: is a abnormal exocrine pancreas physiology
